Organism: Homo sapiens
Source: Enrichr library Rummagene signatures
Set type: gene sets mined from supplementary tables of open-access papers
Resource: https://rummagene.com/

Labelled up (66):
- PRPF8 (pre-mRNA processing factor 8)
- AHCTF1 (AT-hook containing transcription factor 1)
- USP9X (ubiquitin specific peptidase 9 X-linked)
- FLOT1 (flotillin 1)
- PTGS2 (prostaglandin-endoperoxide synthase 2)
- UBE2S (ubiquitin conjugating enzyme E2 S)
- ACTN4 (actinin alpha 4)
- DZIP3 (DAZ interacting zinc finger protein 3)
- LMNB1 (lamin B1)
- FBXW11 (F-box and WD repeat domain containing 11)
- SORBS2 (sorbin and SH3 domain containing 2)
- STT3A (STT3 oligosaccharyltransferase complex catalytic subunit A)
- MAN2C1 (mannosidase alpha class 2C member 1)
- PKM (pyruvate kinase M1/2)
- NOL9 (nucleolar protein 9)
- GTF3C3 (general transcription factor IIIC subunit 3)
- MBLAC2 (metallo-beta-lactamase domain containing 2)
- XPO5 (exportin 5)
- PEG3 (paternally expressed 3)
- MACROH2A1 (macroH2A.1 histone)
- LAMC1 (laminin subunit gamma 1)
- SETSIP (SET like protein)
- SLC14A1 (solute carrier family 14 member 1 (Kidd blood group))
- SNRNP70 (small nuclear ribonucleoprotein U1 subunit 70)
- PPID (peptidylprolyl isomerase D)
- AHCY (adenosylhomocysteinase)
- PSMA4 (proteasome 20S subunit alpha 4)
- ABTB2 (ankyrin repeat and BTB domain containing 2)
- SREBF2 (sterol regulatory element binding transcription factor 2)
- NONO (non-POU domain containing octamer binding)
- XPO1 (exportin 1)
- AKR1B1 (aldo-keto reductase family 1 member B)
- ASAH1 (N-acylsphingosine amidohydrolase 1)
- XRCC5 (X-ray repair cross complementing 5)
- ITM2A (integral membrane protein 2A)
- HSDL1 (hydroxysteroid dehydrogenase like 1)
- PSMD12 (proteasome 26S subunit, non-ATPase 12)
- NUP155 (nucleoporin 155)
- TUBB3 (tubulin beta 3 class III)
- INCENP (inner centromere protein)
- HNRNPM (heterogeneous nuclear ribonucleoprotein M)
- SET (SET nuclear proto-oncogene)
- NDUFA8 (NADH:ubiquinone oxidoreductase subunit A8)
- ZMIZ1 (zinc finger MIZ-type containing 1)
- YWHAQ (tyrosine 3-monooxygenase/tryptophan 5-monooxygenase activation protein theta)
- UHRF1 (ubiquitin like with PHD and ring finger domains 1)
- DCAKD (dephospho-CoA kinase domain containing)
- PRPSAP1 (phosphoribosyl pyrophosphate synthetase associated protein 1)
- WIPI1 (WD repeat domain, phosphoinositide interacting 1)
- ARIH1 (ariadne RBR E3 ubiquitin protein ligase 1)
- CDC16 (cell division cycle 16)
- MPRIP (myosin phosphatase Rho interacting protein)
- RPS11 (ribosomal protein S11)
- PEG10 (paternally expressed 10)
- AHNAK (AHNAK nucleoprotein)
- CCT2 (chaperonin containing TCP1 subunit 2)
- DLST (dihydrolipoamide S-succinyltransferase)
- HPS5 (HPS5 biogenesis of lysosomal organelles complex 2 subunit 2)
- PSMD5 (proteasome 26S subunit, non-ATPase 5)
- FARP1 (FERM, ARH/RhoGEF and pleckstrin domain protein 1)
- MTREX (Mtr4 exosome RNA helicase)
- IPO7 (importin 7)
- ANXA6 (annexin A6)
- EFEMP1 (EGF-like fibulin extracellular matrix protein 1)
- CTTN (cortactin)
- TUBB4B (tubulin beta 4B class IVb)

Gene set: PMC10209342-mmc9.xlsx-SILAC diGly Up-SILAC Sh1 Proteins Increased In Ubiquitination Used For Venn Diagrams
Study: PMC10209342
